# replicative lifespan: decreased (glycerol)

Organism: Saccharomyces cerevisiae S288C
Source: Saccharomyces Genome Database phenotype annotations

Genes whose perturbation gives this phenotype (2):
- SOD1 (superoxide dismutase SOD1): null, classical genetics, nonfermentable carbon source, reduction in lifespan during respiratory relative to fermentative growth PMID:23837470
- SOD2 (superoxide dismutase SOD2): null, classical genetics, nonfermentable carbon source, reduction in lifespan during respiratory relative to fermentative growth PMID:23837470

Parent terms: is a replicative lifespan: decreased
